ZFP14 (ZFP14 zinc finger protein)
Homo sapiens, ChEA3 tissue library, all tissues

Content: genes co-expressed with the factor in samples of this tissue

Co-expressed genes (300):
GFRAL, PODNL1, ZBTB8B, ZBTB3, MTFMT, ZNF382, TCF23, FAM221A, ZNF793, IFT22, ZNF527, MCF2L2, FBXO48, C2orf92, TRIM73, RP11-307A17.2, C2orf81, ZBTB8A, YWHAQP5, TSLIG3C, ZNF8, ADAMTSL3, CA5A, RPS6KA5, RNFT2,
SP9, ZNF70, KB-1980E6.2, ZNF713, GPR137C, PDZD7, PDCD6IPP2, SLC26A8, MORN3, PKD1L2, KCNG4, OLA1P3, HCAR1, CTD-2521M24.4, GABPB2, USHBP1, RP5-1000K24.2, ZBTB25, ZNF26, AP006285.1, AP006285.2, ZNF674, ZNF556, C4orf36, RILPL1,
MPV17L, TMEM105, OPRD1, CMB9-22P13.1, ASB3, ZNF891, AP4S1, PIAS2, WTIP, GTF2IRD2, CCDC30, SAG, LRRC36, ZNF273, AC110926.4, METTL2B, SLC9A4, CCNB3P1, ORC4, RP11-34P1.1, RP11-270M14.1, PDE6A, AC016712.1, SRGAP3, RP11-551L14.4,
CDKL5, PAAF1, HERC2P5, DRAXIN, HERC2P8, SLC25A16, PCDHA4, GEMIN6, CIBAR1P2, CATSPERG, DISP2, C17orf75, RP1-34L19.1, AL354828.2, XKR4, CTC-281F24.3, NCMAP, RP11-2I17.1, ASPA, TMEM212, FZD3, PCDHA9, SENP7, HOXD11, HINFP,
AC156455.2, ARL17B, CCDC122, LINC02210, MPLKIP, MAGI2, MGAT4C, ABCC9, ADRA1A, ZNF347, ZNF431, CATSPER2, RP11-111M22.2, SLC35E3, TCTN1, CNR2, AC073065.3, OR7D2, PTGR2, INTU, ZNF397, TMEM213, ZNF677, LRCH3, CFAP92,
GPR155, ZNF726, SANBR, ZNF716, ODF2L, RP11-153M7.3, RPLP0P2, ZNF506, ADGRV1, PCDHB1, ADGRD2, ZNF99, RP11-583F2.1, OLA1P2, FFAR4, RP11-648O15.1, AC012454.4, GNRHR2, RP11-15G8.1, PPP5D1P, HNRNPA1P54, CACNB4, ZBTB20, C12orf76, SCAI,
AGO3, ZNF665, SPIRE2, RPAIN, SPINK9, MTND4P30, SPATA6L, ZNF714, RP11-617J18.1, GPALPP1, BCAS4, CSPG4P12, CEACAM22P, IZUMO2, ZNF626, SERF1A, IDO2, FAM228B, CTD-2245F17.3, PCDHGA8, RPAP2, SEC14L6, ZNF785, HTN1, ABHD1,
ZNF774, ZNF675, ZC3H8, RP11-286N22.8, PTGES3L, HELB, CRYBB2P1, BNIP3P28, CYSLTR1, KCTD19, FOXL2NB, RP11-484L7.2, ZKSCAN3, SHISA9, RP11-382D8.5, MOGAT3, GALR1, PGM5P2, SUZ12P1, PCDHA10, FSIP2, FAM227A, ZNF383, ZNF445, LRRC49,
EFCAB12, GRAMD4P3, CATSPERB, MEIOC, KCNV1, MAP3K13, DAND5, TAS2R4, DCDC1, ZNF19, C5AR2, ATP1A4, ZNF850, POLN, MANSC1, IRGQ, CFAP69, NUGGC, ACBD7, P2RX5-TAX1BP3, RSKR, ZNF568, DZANK1, ZNF814, C1orf167,
DOCK8-AS1, FBXL20, PROSER3, ZNF264, SBF2, CPT1C, ZDHHC15, TOGARAM2, SHOX, WDPCP, POU5F2, RP11-455G16.1, RP11-74M13.4, ZNF283, DDX50P1, SCAND2P, ANKRD36, NREP, RIC3, TMEM192, RAD51D, RSPH3, SCRG1, OPHN1, AKAP9,
L2HGDH, HAP1, SPATA33, NPFFR1, CCDC90B, CFAP97D1, TRIM72, MIPOL1, TRAPPC2B, KCNE4, IFT81, EPB41L4A, F2RL3, RPP14, KPNA5, LHFPL5, RP11-169L17.3, ZNF557, CEP112, RP11-570L14.1, C15orf40, INPP5B, ZNF100, MAP1B, MGC2752,
AP002962.1, EFCAB11, TLCD2, EXOSC6, ZNF286B, DMAC2L, TRAPPC2, CRX, SLITRK5, AP003068.18, PAK3, RP11-586D19.1, IRAK1BP1, FER1L5, FRK, TUBA1A, GPM6A, CCDC150, TMEM266, CABP4, MRPS17P1, ZNF738, FTO, ZNF91, HSP90AB7P
